Transcription factor: LHX8 (LIM homeobox 8)
Species: Homo sapiens
Database: ChEA3 tissue library, breast
Content: genes co-expressed with the factor in samples of this tissue

Co-expressed genes (300):
IL23R MTRF1LP1 AC019084.7 RP11-812I20.2 POLR3KP1 RP11-290L1.4 OR9H1 OR7E33P UBXN7 TRA2A AC011742.3 RBPMS2P1 RP1-228P16.1 SLC12A6 CTC-559E9.9 RP11-950K24.2 ZNF805 IFNA1 FBXO42 RP11-802O23.4 AL358852.1 RP11-365F18.6 PLCXD2 PITPNA TIMM8BP1
RP4-612C19.1 RP3-391O22.3 ZNF143 RP11-79M21.3 DUX4L29 PPM1M RP5-1061H20.3 AC012314.19 DEF8 RP11-402G3.5 IL15RA RP11-51L5.5 AK4P4 NSUN3 ZNF878 NRBF2P5 DDX43P2 STARD8 TNKS2 CTD-2552B11.3 RP11-326C3.16 AOAH CHRNA10 EMC4 CFAP54
CH17-60O17.7 GOSR1 FNDC7 KCNK7 HMGN1P10 FOXO3B RPS3AP12 RP11-346C16.4 MFSD8 MGAT4EP ACRV1 XKR6 RP4-800G7.3 HADHAP1 CBL CTD-2022H16.3 FAM89A TRIM60P16 RP5-967N21.2 KRT17P5 RP1-7G5.5 HPCA OR7L1P RP4-633I8.3 RCL1
CTD-2522B17.8 JAML TMPRSS12 ZNF788P RP13-88F20.1 HMGB1P18 OR1L3 OR52I2 CTD-2083E4.5 RP11-432B6.3 PNPT1 RP11-705C15.2 AC004006.2 OR10R1P AKR1B10P2 HSPA8P17 RP1-20N18.4 CLDN25 RP11-747H12.1 OTX2 KRTAP9-4 GAPDHS CH507-216K13.1 PEX12P1 VN1R70P
KRT125P IGLVIV-53 MROH2B KRT18P58 DYDC1 CTD-2028E8.1 GLDCP1 FAM90A23 MTND4P3 OR4L1 AF213884.1 RP11-564H18.1 CTB-179I1.3 IGHVIII-76-1 IGKV2-19 SRGAP3 RP11-165D20.1 RP1-232L24.5 AC010975.2 AC079112.1 MAGEB6B OR6C74 SIGLEC26P KRTAP5-3 IGKV3OR2-5
SFTPA3P KRTAP9-9 IGHV3-76 IGKV2-38 RP11-769N21.2 RP11-552J9.11 COX6CP11 PIGQP1 COX6CP3 KRT8P50 OR9I1 GS1-542M4.3 MTND5P8 URAD AC068287.1 MTND4P10 UQCRHP4 TBC1D21 OR4F28P CTD-2194F4.2 RP11-18M17.1 GLB1L2 OR5BB1P BDH2P1 BP-2168N6.1
RP1-192P9.1 PPP3R2 KRTAP4-4 RP11-498E11.2 RPL7P31 RP4-666O22.3 TAS2R16 VN1R67P RP11-407A16.1 RP11-28O3.1 AC093106.4 OR5T1 NPBWR1 RP11-178C3.7 ARHGAP25 CDRT15P14 RP11-583F24.4 RP11-305E17.4 TAS2R9 CTD-2319I12.9 CT47B1 OVOL2 MTND5P28 PRMT8 RP1-154J13.2
RP11-38O23.7 RP11-215C7.3 EXOC5P1 DEFB118 RP11-583F24.3 RP4-614C10.5 RPS26P56 OR1B1 RP11-1221G12.2 RP11-541M12.3 RP11-814M22.2 PHKG2 OR1L1 APOBEC1 PPIAL4E RP11-464I4.1 MYBPC2 PPP1R10P1 PA2G4P1 OR1Q1 TAAR3P TMPPE POM121L2 KNOP1P3 ART2BP
RP11-10F11.4 RP11-492O8.1 KCND3 AJAP1 RP11-527L4.9 XCL2 QTRT1 TRAV3 FAM47B NMNAT1P5 RP13-147D17.1 PPP2R2DP1 SOX1 ZNF366 AC016894.1 HNRNPFP1 PKMP4 AC087762.1 PHF7 RPS3P2 RP11-46I8.4 H2AC11 CTD-2616J11.15 UBE2NP1 ASS1P10
PRDM13 MSRB1P1 RP11-552J9.1 SLC25A38P1 RP11-383F6.1 NDUFA12P1 RP11-93M12.1 CT47A11 KRT18P54 RPS3AP3 TRIM80P AC016831.3 WNT4 ACSM5P1 OR10G6 RP11-6K23.1 ZWILCH LAPTM4BP1 TRIM51BP ABHD17AP6 GRAMD4P4 RP11-375N15.1 PIK3R6 GTPBP8 KDELR1
C2orf69P1 RP11-344N17.15 C16orf78 RP11-409C19.2 RP11-321E2.5 FAM166AP5 AMPD3 RP11-471G13.2 RP11-255A11.4 VN1R5 RP11-296L22.7 RP11-384B12.3 IGKV2D-38 ISLR2 OR2T7 OR2T4 HINFP EEF1DP6 KRTAP10-1 KRTAP4-12 NDUFB4P5 TAS2R8 IGHV3-33-2 NKAIN1P1 ENPP7P12
S100PBP ALPI MTND4P33 RAC1P5 KCNN2 RP11-147I11.1 GHC-602D8.2 AC000078.5 RP11-154P18.2 RP11-404K5.3 NMNAT1P4 LCN15 CYSLTR1 CNN2P7 RP11-459O16.7 CIR1P3 SLC9B1P1 PCOTH HELQ RP11-369K17.2 RP11-125A15.3 RP11-571M6.15 RP11-325E14.5 SLC15A5 HMGN1P28
